Organism: Homo sapiens
Source: Harmonizome dataset PFOCR Pathway Figure Associations 2024
Set type: pathway
Association: protein-pathway associations extracted from figures in published literature
Measurement: association by literature curation

Genes (20):
APC, CTBP1, CTNNB1, DVL1, DVL3, FBXW2, FRAT1, FZD1, FZD2, FZD3, FZD4, FZD7, JUN, LEF1, MYC, NANOG, NLK, PLAU, PRKCI, PRKCZ

Gene list: PMC2788255__F6
Wnt signalling pathway downregulated in osteosarcoma (Pathway Figure Optical Character Recognition, )
Study: PMC2788255
Link: https://pfocr.wikipathways.org/figures/PMC2788255__F6.html
